Organism: Homo sapiens
Source: Harmonizome dataset Allen Brain Atlas Adult Human Brain Tissue Gene Expression Profiles
Set type: tissue
Association: gene-tissue associations by differential expression of gene across tissues
Measurement: gene expression by microarray

High expression (406):
MYF6, PABPC1L2B, TSPYL4, ADGRG2, SHISA3, KLHL14, SCML4, KIZ, ZNF490, TRIM6, CHRDL2, FBP1, ZNF853, CD83, FZD2, SESN2, RARRES2, GALR2, DRD5, AKIP1, OTX1, PCDH17, PLCH1, NKX2-8, CPLANE2,
ZNF483, ASIC4, TRIM66, H1-1, TOMM20, ZNF10, NINJ1, SLC22A17, FNDC9, SLC16A14, LINC00574, SLC22A6, PCARE, ASIC1, PEX19, LPA, NKRF, GABRG2, STK32B, EBF3, MARF1, PAX8, SLC38A8, TUBB8, LHX9,
PARN, GSAP, CITED4, SCN7A, PTGDR, G3BP2, RWDD2A, EN1, COX6B2, SPMIP5, PCDH18, CRABP1, H3C10, POU3F2, MGC24103, KLK10, LINC02880, EPHA10, NHS, GATA3, PMS2, TPH1, GFRA1, ANKRD55, KCNH6,
NTMT2, PABPC1L2A, TRHR, FAM117B, CD6, PCSK1N, HACD3, XKR9, VWC2L, STAT5A, FTO, H3C7, ZNF280B, COPS6, ACOT12, WNK3, CDC37L1, RND2, SSBP2, PRDX6, AVPR1A, ZKSCAN2, WEE1, CYP4Z2P, PGRMC2,
LINC01120, B4GALT7, ZNF584, PCDH15, KCNN4, NPFF, FCHSD2, WNT5B, WDR27, IKZF1, H3C4, KCNK17, SLC25A28, SCGB3A1, MYH7, TMEM74B, HAND1, PCGF5, TLE6, SPRR2G, FAM169A, MRPS26, HENMT1, RPE65, IGDCC4,
FZD1, SLC27A5, ZNF280A, LORICRIN, MINAR2, PAICS, FAM120B, NPB, C1QTNF12, C1QL4, COL9A1, ALDH5A1, LOC283788, NAT10, NAP1L5, BPNT2, HTR2C, PTPMT1, TCEAL3, KLRC4, CD81, KRTAP20-3, NAALAD2, KCNE2, RABL3,
SYTL5, AFF2, FLJ45482, SLC9A7, PXDC1, CALB2, C2orf72, EGFL6, TAL1, ATAD2, KRABD4, OR5T3, ISOC1, ALK, PPARG, HSD17B7, TAF1A, RNF180, OR2M2, MTARC1, PRDM6, LOC390705, ZFR2, SLC26A11, CYREN,
ADSS1, LOC728392, ZBED10P, ASPG, EIF2AK1, GPR17, CCL18, SEL1L, SLC7A3, BAALC-AS2, NGB, RIMBP3, NAA38, CD99P1, HEYL, LIN7B, PSTK, PJA2, DNAJA4, H3C2, DTD1, MOCOS, RD3, LOC729973, RCL1,
GNAS, ARL6IP4, PRSS36, FBXL13, SLC22A3, POGLUT1, WDR82, MIPOL1, TMEM196, CTXN2, MLPH, TMEM114, LINC00467, HSPBAP1, NLGN1, MSRB2, OR2A9P, NLRP4, DNAH14, CLIC6, CTHRC1, AIRE, MDN1, RASL12, ZNF571,
AMIGO3, LPIN2, C22orf42, DYNC2H1, NPR3, ITGB3, SGSH, SCARA3, SNRPGP15, SCARNA17, C17orf67, LHFPL2, NDRG2, NAP1L3, CDH4, CALY, MMAB, TNFSF4, ZNHIT6, UGT1A9, PFN4, UNC119B, ADAM20, INSL5, TAC1,
CRELD2, PLCE1, GPR143, PRRT4, GATA2, ABTB3, TMEM106B, CDC25A, ACTL8, NHLH2, AMACR, AASDHPPT, PTTG1, S1PR1, BAIAP3, SDS, AVPI1, GALNT16, UQCC6, VANGL2, SELENOM, ADCYAP1R1, ANKFN1, KLHDC7B, IMPG2,
TMA7, PTPRM, KLRC3, KLF12, PNPLA4, TMEM41B, KRTAP19-1, DNAJC22, EBPL, RANGRF, CASD1, LPIN1, LINC00310, CAPN12, TCEAL2, ATP1B2, PRR5, CCDC178, CFAP91, OR13C5, ANKRD42, SCAPER, CSMD3, MED28, DIRAS3,
LGR5, SNTA1, UGT2B15, HEBP1, CYP4Z1, TMEM44, ZNF735, PNOC, GRHL3, CHRM2, H4C16, N4BP1, NCAPG, LOC100131532, MEIOB, ETNK1, LRFN5, ZBTB11, ZNF518B, GPBP1L1, KLHL1, MYL6B, PTTG2, TRIL, ZNF2,
TMEM248, GALR1, PITHD1, LOC90246, PTTG3P, ZFAND1, PCYOX1, INPP5F, SLC6A11, HNRNPL, RALYL, CEACAM4, VEGFB, PFDN5, PALS1, SNU13, NUP50, SAMD3, MCAT, EFEMP1, CSF2RA, TAS2R4, LCN12, CCDC91, KRTAP5-2,
IMPACT, RUNDC3B, DPYS, EPCIP, LYPD6, USP17L8, SLC29A3, C5orf22, PSMD5, GPR75, ERG28, CFAP90, TRMT112, DLEU7, UGT2B10, NFIL3, ARAP1, MOGAT1, PSMD10, DTNBP1, PEBP4, FGF2, TMEM91, LOC729722, CRIM1,
P2RY13, HTR7P1, FADS2, SPX, USP24, ZFP64, SLC7A10, ADCYAP1, GDPD2, HDGFL1, SLC25A36, PEG3, CYTH4, TERF2IP, ABCB6, DCUN1D4, CALHM6, CENPVL1, NPPB, CMPK2, TMEM243, TDRG1, AMD1, KLHL11, CD274,
CLPTM1L, ACP6, SHC2, LOC727799, SMARCD3, STAR

Low expression (496):
RPTOR, ICMT, ZNF552, LOC200726, R3HDM2, PAX6, TKTL1, WDR62, HNF4A, ZNF581, CTAGE1, C1QTNF2, CCL4, SSR2, SMARCE1, NAALADL1, ERGIC1, RAB3D, TPM3P9, ITGA8, ATAD3A, SPMIP3, C8orf48, EXO1, PTPN9,
TFDP3, MSRA, MSL3B, CALML4, UBAP2L, MAZ, RDH5, GABRD, ECM1, LRRC57, CKS2, ENO3, MTDH, CFB, DNAJC17, CTBP2P5, LINC01521, OXCT2, DSTNP3, CDKN2A, MKI67, TG, VAX1, PPP6C, CRIPTO,
DUSP1, QRSL1, DOT1L, CD300LD-AS1, DUSP4, DLST, DEFA5, ABHD2, PMM2, PABPC4, QTGAL, DPEP2, ECT2, CNNM4, SGCA, WDR46, LPL, AARD, RNF32, DDX50, MRGPRF, IGHMBP2, G6PD, GHRLOS, PNPLA7,
DNAJC25, CHAC2, ENTR1P2, CCNB2, SNRPCP2, UBE3B, USP49, BCL2L1, ISY1, ST3GAL1, GTF3A, ADAMTSL3, EIF4E2, BDKRB1, EBLN2, NKIRAS2, ZNF76, ANP32AP1, MAMDC2, PPM1F, ACVR1B, MTBP, U2AF2, GTF2H4, THTPA,
FAM133B, TTTY15, RSPO1, GRXCR2, UBAC1, RBPMS2, SSU72L6, CRYBG1, KTN1-AS1, KCNN2, GEMIN6, PROSER3, ODAD3, LOXHD1, RNF123, INO80D, FGF5, MAGEA8, ICMT-DT, NOD1, LOC341378, CALHM2, DHDDS, CHMP3, CSNK1A1L,
MEF2D, MEN1, CTAGE6, CBY1, JMJD4, SUPT4H1, AXIN1, LEF1-AS1, RSPH3, TAF15, NDUFA7, CARNMT1, ANGPTL1, TEKTIP1, CAPN14, MICA, SEPHS1P4, MPI, MIR31HG, MYCBPAP, TRIM3, DNAL4, ANKRD31, DUSP3, SMARCB1,
GID4, AIMP1, ZCCHC4, ABCB8, BZW2, PPP2R2D, MAMDC4, ANGPTL8, OAZ3, KLHDC4, FAHD2A, PLN, TIMM21, NAP1L1, ASB2, PTPN1, CENPU, CCN1, ZNF641, SLC35F6, CDK16, LOC728739, HNRNPCL1, SLC7A8, RNF43,
EIF4BP3, CA7, RASSF3, RUNX1-IT1, NTNG2, BCL7B, MYO19, TARBP2, TMEM74, SETP10, ZIC5, STYXL1, RASD1, SNAP29, TMEM161A, VAX2, LOC643438, BUD31, GBP6, NR4A1, CFAP299, ISG20L2, DNAJB5, ACP2, GCNT4,
FLAD1, CABP2, ISL1, ANO1, METTL1, FAM107A, FLACC1, TPTE2P3, HMGB3P27, VNN2, GGN, BRD4, SUCLG1, CDKN2C, PA2G4, STEAP1, MIF4GD, LOC644172, TTBK1, HBG1, CEP152, DMAC2, ZNF605, SPATA24, GSR,
CACNA1F, KLHL30, RASGRP1, SOX1, CNPY4, EXOC4, FLJ42627, FAM120A, PRLH, FKBPL, HYAL3, HMGB3P24, OR10G3, TEFM, LOC100133299, RPL23AP64, ARHGAP11B, DCTN1, NCLN, SIRT6, NCK2, ELAVL3, CXCL11, SYT7, ATF4,
DHX29, WIPF3, LOC645181, EMC8, ACP1, MRPL39, SIX6, MRPL24, BICD2, RPF2, ETV1, ENSAP3, FOXRED1, ARHGEF3, BNIP1, NACA4P, RCVRN, GBF1, PDRG1, LENG1, AOPEP, DUSP5, NR2F1-AS1, SCN10A, SPACA5,
INPP5J, COA8, TRDN, TNF, GMPPA, RETREG3, SH3BP5L, ACTN4, SLC7A5P2, ZNF320, TMEM120B, KCTD13, LMOD3, GGCT, HNRNPAB, APEX1, LY6E, FANCI, DNPEP, SIAH2, CTAGE10P, GAS2L3, RPS4Y1, KLC4, STX10,
GYS1, RFESD, POLR3E, CHRDL1, AGFG2, NAA80, GUCY2F, DGKH, JRK, PTK2B, XIRP1, PGM2, DDX49, SSPOP, ARPP21, SACK1H, LRRC56, HMGB3P30, MYO5BP2, TFRC, CAPNS2, EHD3, AIMP2, TCOF1, ATP5F1C,
ATRIP, CEP126, SPON2, OTUB2, COL5A1, CSAG3, BPNT1, FMNL1, ZBTB35, MYNN, METTL3, KITLG, PDSS2, HCN1, POLA2, SYPL2, R3HCC1, NRM, PRMT8, MAPK7, ADAMTS2, FAM168A, HDAC3, CEP57L1, U2AF1,
CA5BP1, YJU2, LRRC23, CWC27, FAM209B, TFAP2C, C6orf120, IGSF23, SPC24, LOC100128164, LAMTOR3, AKT2, TNFRSF14, ATP5PF, DYNAP, ZNF732, GNL3L, WDR4, LRRC66, PCDHB18P, CYTH3, PPP1CA, NFATC2IP, C7orf57, INKA2,
DNAJC7, RGP1, DDX19A, KATNAL1, EDN1, LRRC14, IRF2BP1, ARFGAP1, SLC30A4, LRRC2, AP1S1, CEP68, PGBD1, FBXW12, LPCAT3, WDR73, PPP1R7, DLX5, RBM41, UPK3A, TMSB4XP8, ATPAF2, MCMDC2, LINC02693, ZDHHC18,
IKBKG, ST7-OT3, EFNB2, ME3, METTL16, CALCOCO1, TMED9, FOSL2, ERICH1, NCOA2, CHCHD3, ZNF354C, ANP32D, TSTD3P, CFL1P1, DEPP1, LOC392352, SAP30BP, NDUFB11, DGKD, BLMH, AP2A1, GDPGP1, TSPAN9, MRPS10,
HNRNPA0, OSTCP1, NSMCE2, AFAP1-AS1, INO80E, A4GALT, UBL4B, PRKN, PDS5A, RIPK3, GSTA1, ANXA2P3, KLC2, HBD, DSP, IZUMO4, SLC49A3, BRSK1, KRABD1, C18ORF21, OR7G2, OSBP2, MBTPS2, MYO1C, FAM78B,
GDPD5, DYNC1LI1, CCAR2, LOC730153, FASTKD2, TRIR, DAPK3, SF3A2, OGN, LOC100287590, TCP1P3, WIPI1, RIN1, CTAG1B, GCNA, LOC401010, EIF2S2, PCDHGA5, ARPP19, CTAGE4, CA4, USP2, MIR9-3HG, SDHCP2, TFE3,
MBD1, STAP2, LONP2, FLCN, EIF4A3, P2RX4, CCL27, RBBP8NL, RPS6KB2, FAM124B, HAUS2, RP9, JUN, PTDSS2, ZNF598, CARD16, PRCC, CASP7, FLJ20712, SPATA1, MAP2K5

Set: cuneiform nucleus, left
